Organism: Rattus norvegicus
Source: Gene Ontology annotations
Aspect: biological process
Evidence codes: IBA biological aspect of ancestor; IEA electronic annotation; ISO sequence orthology; ISS sequence or structural similarity

Genes annotated directly (9):
- Ccdc47 (coiled-coil domain containing 47): involved in, ISS; IEA; ISO
- Get1 (guided entry of tail-anchored proteins factor 1): involved in, ISO
- Get3 (guided entry of tail-anchored proteins factor 3, ATPase): involved in, IEA
- Get4 (guided entry of tail-anchored proteins factor 4): involved in, IEA; IBA; ISO
- Sec61a1 (SEC61 translocon subunit alpha 1): involved in, ISS; IEA; ISO
- Sec61a2 (SEC61 translocon subunit alpha 2): involved in, IEA
- Tram1 (translocation associated membrane protein 1): involved in, ISS; IBA; ISO
- Tram2 (translocation associated membrane protein 2): involved in, IBA; ISO
- Wdr83os (WD repeat domain 83 opposite strand): involved in, IEA

Further genes annotated to more specific terms (21):
- Bag6 (BAG cochaperone 6)
- Camlg (calcium modulating ligand)
- Emc1 (ER membrane protein complex subunit 1)
- Emc10 (ER membrane protein complex subunit 10)
- Emc2 (ER membrane protein complex subunit 2)
- Emc3 (ER membrane protein complex subunit 3)
- Emc4 (ER membrane protein complex subunit 4)
- Emc6 (ER membrane protein complex subunit 6)
- Emc7 (ER membrane protein complex subunit 7)
- Emc8 (ER membrane protein complex subunit 8)
- Emc9 (ER membrane protein complex subunit 9)
- Mmgt1 (membrane magnesium transporter 1)
- Mmgt2 (membrane magnesium transporter 2)
- Ncln (nicalin)
- Nomo1 (nodal modulator 1)
- Rab5if (RAB5 interacting factor)
- Sgta (small glutamine rich tetratricopeptide repeat co-chaperone alpha)
- Tmco1 (transmembrane and coiled-coil domains 1)
- Tmem147 (transmembrane protein 147)
- Ubl4a (ubiquitin-like 4A)
- Wnk1 (WNK lysine deficient protein kinase 1)

GO term: protein insertion into ER membrane
The process that results in incorporation of a protein into an endoplasmic reticulum (ER) membrane. It depends on specific topogenic sequences of amino acids that ensure that a protein acquires the proper orientation during its insertion into the ER membrane.
Identifier: GO:0045048
Synonyms: integral ER membrane protein localization; integral ER membrane protein positioning; localization of protein in ER membrane; positioning of protein in ER membrane; protein insertion into endoplasmic reticulum membrane; protein-endoplasmic reticulum insertion
Parent terms: is a protein insertion into membrane; part of endoplasmic reticulum organization; part of protein localization to organelle
Child terms with annotated genes: protein insertion into ER membrane by stop-transfer membrane-anchor sequence (11); tail-anchored membrane protein insertion into ER membrane (18); multi-pass transmembrane protein insertion into ER membrane (6)
